CAT
Homo sapiens, Harmonizome dataset Pathway Commons Protein-Protein Interactions

catalase. This gene encodes catalase, a key antioxidant enzyme in the bodies defense against oxidative stress. Catalase is a heme enzyme that is present in the peroxisome of nearly all aerobic cells. Catalase converts the reactive oxygen species hydrogen peroxide to water and oxygen and thereby mitigates the toxic effects of hydrogen peroxide. Oxidative stress is hypothesized to play a role in the development of many chronic or late-onset diseases such as diabetes, asthma, Alzheimer's disease, systemic lupus erythematosus, rheumatoid arthritis, and cancers. Polymorphisms in this gene have been associated with decreases in catalase activity but, to date, acatalasemia is the only disease known to be caused by this gene. [provided by RefSeq, Oct 2009] (NCBI Entrez Gene Database, 847)

Link: http://www.ncbi.nlm.nih.gov/gene/847
Set type: interacting protein
Association: protein-protein associations from low-throughput or high-throughput protein-protein interaction data
Measurement: association by data aggregation

Genes (995):
DDX21, GNAI3, M6PR, RCC2, AGPS, IKBKG, PRMT1, FLNC, RPL14, CASP14, ACOT8, ALDH2, VIM, PSMB1, PRPF19, ATP1A4, EEF1G, RBM34, SNRPC, SNRPD1, SMARCB1, TPP1, AP2M1, RPL5, HSD17B10,
PRPH, EIF3D, CAMKK2, SUN2, RPS6KA3, TRIM21, GNAO1, TF, STBD1, BCKDHA, DST, PKM, RPS10, CYRIA, THOC2, CDK3, DNAJC13, CARM1, HNRNPA1, MCM3, CBR3, EWSR1, SH3BP1, RPL12, COXFA4,
YBX1, BCAP31, GEMIN5, GNA13, KHSRP, SLC3A2, ATP2B3, ELMO2, LARP1, DECR2, PCBP1, SYNCRIP, PCBP2, UBA52, KIF5B, HNRNPD, RAN, H2AC4, SCFD2, GPRC5A, RDX, RTCB, GSN, CAVIN1, PSMC4,
AMPD1, PSMA4, JUP, SGPL1, HSPH1, HNRNPH1, HRNR, FLG2, NSUN2, SCCPDH, ATG3, EPRS1, SNRPG, TUBA1C, GALK1, PSMD3, EIF3H, PSMC2, SLC7A5, CAMK2D, DLAT, HNRNPM, KBTBD6, IDS, IMMT,
F7, ABL2, SEC24A, NUMA1, FAM120A, AIMP2, RPL10L, RPS14, AHCY, PSMD7, RPL24, ATP5PO, MATR3, HSPA4, NEDD4, SLC25A5, ATP5F1A, ATP2A2, NCKAP1L, ANK2, RAB7A, MSH6, GNPAT, DHX15, PABPC4,
IKBIP, SLC25A12, KIF5C, GYS1, TEX10, RPL22, PSMD2, PDIA4, PRDX1, IPO5, PRPF39, CSDE1, IGHG2, H2BC13, GFAP, EEF1A1, SLC1A5, NONO, PRPF38B, EPDR1, MAPK14, NDUFS1, MELK, PPA2, PRKAA1,
RAB6A, TAF15, FAM91A1, ANXA1, BABAM2, CCT4, APEH, HSPD1, DHRS4, DYNC1LI1, ATG7, TNK1, PRRC2C, CNOT10, CFL1, ARHGEF7, CALCOCO2, TUBB, SSBP1, SFN, KRT78, RPS25, NSF, EIF4A1, HNRNPC,
HSDL2, DNAJC9, KRT4, PSMC5, MTA2, ATAD3C, SF3B4, LIMA1, AURKA, HNRNPR, CHLSN, DSP, GTF2I, MCM4, STIM1, AAK1, NEK9, GRWD1, DNM1, MET, DYNC1I2, AZGP1, TNPO2, ATP2A3, RAB14,
RPS6KA4, RPL11, SERPINB3, SYK, RPS6KA1, TUBB4A, MLEC, KARS1, GPC6, AGPAT5, SPTAN1, ENO2, EXOSC10, PPP1CB, HSD17B4, PSMD6, TUBB3, XPOT, PRPF8, GABARAPL2, MYH9, HNRNPUL2, TIAL1, OGDH, FKBP8,
GART, GOLGA2, IKBKB, ATP1A3, PPP2R2B, GSTP1, ACOX1, ALB, SF3B3, HEATR3, PSMD14, ITGB2, PRDX2, CANX, GNAT3, RPS19, SNRNP200, PSMD11, FBXO22, SQSTM1, YAE1, AIMP1, ACTN1, SEC23B, KTN1,
LPCAT1, DNM2, SART3, HPRT1, PTGR3, HNRNPF, HNRNPUL1, GCN1, KRT16, FAR1, SLC25A13, ATP1A2, SNRPB2, STK10, DHX9, QARS, PIGK, ACTN3, LCP1, UPF1, RPS26, PPP1CA, PDIA3, TYSND1, RPS3,
G3BP1, NRDC, HNRNPK, TMED2, NBR1, KRT15, SNRNP40, STRAP, C18orf32, PSMB4, FLII, HMGB1, SRSF3, PSMA6, PFN1, XRCC6, HNRNPAB, PLS1, UQCRC2, MAP3K11, RPL4, ALDH18A1, ATP5F1C, AP2B1, PRKCD,
GNAL, APOBEC3B, RUVBL2, GFPT2, IMPDH2, ACTL6A, KRT13, IQGAP1, HSP90AB2P, ALDOC, GOLGB1, PGK1, MSH2, COLGALT1, RPS6, CDC5L, GNL3, HDAC1, STXBP2, PWP1, KRT9, KRT1, WASHC5, PEX14, RAD50,
SQOR, EIF3A, SLC25A24, MIF, ALDH9A1, AGO2, ACTN2, RO60, RAB39A, HNRNPDL, PTPN11, RPL19, PRKAG2, KRT18, XRCC5, MARK2, MDH2, LYAR, PRKCI, PGAM2, ADK, RANBP6, CALML5, NIPSNAP2, ACTB,
TGM1, TCP1, TUBA4A, TUBB4B, CYFIP2, DHCR24, USP53, EEF1D, ILF3, COPG1, HNRNPA3, AGL, TPR, XPO4, RPL30, GFPT1, OLA1, PIM1, PDHB, RANBP2, SLC25A3, S100A11, CHMP2A, TNRC6B, PRKAB2,
LYZ, ATP2A1, KRT8, AP2A1, AURKB, PTBP1, PSMA7, HSPA1B, COPE, CARS1, CAPN2, PCBD1, KRT7, SUMO4, ATP5MG, SUPT16H, KRT6A, SRP14, ARFGEF2, STK3, DDX17, SDHA, CLTCL1, COL8A1, IPO7,
RPS15A, APOB, CSNK2A1, RBBP4, CCT3, HSP90AA1, LPCAT2, SEC63, NIPSNAP1, CNOT11, XRCC4, ERLIN1, ATL3, DCTN2, HSPA1L, RPN2, SMC4, TFG, POF1B, SERBP1, DSG1, DYNC1H1, AZI2, RBBP7, PABPN1,
CKAP4, LRPPRC, RPSA, C1QBP, EIF4A2, DPYSL2, RPS2, EIF5A, NCSTN, EIF3C, EEF1B2, ECI2, SEC24B, DDX1, SERPINB13, CAMK2G, NACA, ABL1, DOK1, RPS21, ACAD11, AGO1, DNAJB1, CAND1, PFKL,
S100A9, RPL35A, TRIM28, ARG1, SURF4, LETM2, YWHAZ, NCOA7, ANXA2, TUBB1, SFXN3, LRRC8C, CPT1A, SRPRA, OGDHL, SERPINB12, PLIN3, POLR2A, HSPA7, EIF3B, PRMT5, RPL7A, DOCK8, ALDH3A2, NOP2,
PPP2R2A, CNOT3, DSC2, SIK2, AP3B1, PPP2CB, SNRPA1, XPO1, MARK4, SPTBN1, NUDT1, NUDT21, RPL37A, TUFM, UBA7, IPO9, NUP210, ANXA7, ATP2B2, KLC1, DDB1, DDX3X, FUS, RPL17, DDOST,
UBC, ILKAP, ABCD3, TUBA1B, DARS1, RPS8, RNPEP, TAGLN2, H1-2, CORO7, RRBP1, PLOD1, CUL4A, HADHA, KRT76, PRR4, IKBKE, AARS1, RPS23, PPP2R1B, TAF1, RPS16, DNM1L, EEF2, HEBP1,
AHNAK, RPS28, ALAD, GSK3A, CARD9, ACLY, COPB1, RPL27A, EIF3L, PRPF6, LSM2, KYAT3, RPL15, PRDX4, BLMH, ESYT2, SNRPB, CSTA, CSTB, SRP9, FTSJ3, RPL10A, RNH1, CYP4Z2P, PPL,
RPS11, RPL21, CTSA, HNRNPU, GABARAP, PRKDC, MARK1, TOP1, GAPDH, NSMAF, HSPB1, RPS4X, RPN1, RANGAP1, KRT24, CAD, ACTA2, LARP4B, PRDX6, UBA1, PRKAG1, STK33, XPO7, CAPZA1, TTN,
CAP1, HSP90AA2P, GEMIN4, RCN2, ATP2B1, ATG4B, SUB1, TRIP13, CUL4B, SERPINB2, ABCD1, ELAVL1, TLR10, ENO1, PRKACA, CCT6A, NOMO1, AP1B1, DNM3, RPS6KA6, NAP1L1, CALR, PPP1CC, RPL26, PSMD12,
HNRNPL, ATP2B4, TBKBP1, CLIC1, RPL13A, EXOSC9, WBP2, MCM2, POLR1A, DHX30, KRT19, NUP214, RPL7, CCNT1, PABPC1, SRPK1, ATP5F1B, TMED9, SCYL1, EHHADH, ACTG1, H2BC21, RPS27, HACL1, YWHAE,
ACTN4, HSP90B1, KPNB1, EEF1A2, RPL23A, IDH1, RRM1, HARS1, CUL3, NUCLEOLIN, SMARCA4, PSMC1, VTN, TMED10, COPG2, COPA, PKN2, LMNA, CAMK1D, GSTK1, RPS9, SRSF5, RARS1, HNRNPA2B1, SEC24C,
COPB2, SDHB, BAG6, HNRNPH3, PPT1, GAK, HSPA9, RPLP2, KRT14, GRK2, VARS1, KEAP1, RPL6, NCAPG, SERPINB4, SERPINB8, SAMHD1, DHCR7, RBM39, IGKV1-5, DDX5, RPS17, RPL3, ATP1A1, FNIP1,
ATP6V1A, AIFM1, HSPA8, MTREX, VDAC2, RBMX, BZW2, POLR1C, CYFIP1, SERPINH1, EPPK1, TMEM160, KRT3, RPL13, EEA1, YWHAG, RPL18A, CCT8, HSPE1, IGF2BP1, RPS24, S100A8, MAPK8, AGRN, SSB,
RPL8, WDR45B, MYO1E, ZMPSTE24, BRIX1, RPS29, RPS6KA2, RPLP0, XRN2, HSP90AA4P, PLOD3, NIBAN1, PSMC3, SNRPD2, PLEC, CSE1L, ARF1, RPL18, FLNB, PPP2CA, ATP6V1B2, ATAD3A, PLS3, RPLP1, MYO1F,
CDK4, TRAP1, RUVBL1, ALYREF, DNAJA2, WDR11, CHI3L1, SNRNP70, SF3B2, FDFT1, HTATSF1, ARHGEF2, SF3A1, RPS5, FASN, PDIA6, CLTC, CCT7, RSL1D1, NAT10, GARS1, FAF2, ULK3, LONP2, TP53BP1,
S100A16, MAP1B, OTULINL, PDCD6IP, NUAK1, KRT75, U2AF2, DYNC1LI2, SEC23A, PKN1, HSP90AB1, LGALS7B, VCP, PLAA, FER, ATAD1, NPM1, HAT1, KRT5, RAB15, DDX20, STAT3, ATXN10, MCM6, FLCN,
CDC37, PFKP, MCM5, NQO2, ZNF326, PUF60, TMPO, BUB3, TECR, HDAC6, TARS1, SCAMP3, GMPS, USP15, CYRIB, YWHAB, LARS1, IGHM, ECH1, RPS12, NIP7, QPCT, SRRT, RPL31, HADHB,
EIF4G1, KRT6C, CAPRIN1, HSPA6, PRDX3, CAPZB, HNRNPH2, EFTUD2, PFN2, ACTBL2, TRA2A, ILF2, EIF5A2, EGFR, CCT5, POLD1, TIA1, PSMC6, RBBP6, RPL36, MDN1, SPR, OPLAH, MOGS, CYP2C8,
DNAJA1, ALDH1L2, HCFC1, UBE3C, CIRBP, IPO8, ECPAS, PTK2B, PAICS, NME1, CPSF6, PRKAA2, ANP32A, ITGB4, STAU1, RAB33B, TNIK, SIK3, GSK3B, MARK3, TBC1D2B, LGMN, AFG3L2, PRKAB1, DNAJC10,
PHGDH, RBMXL2, PPP2R1A, NIF3L1, KRT6B, EIF3F, SACK1H, LDHA, RPL10, H1-10, KLB, RPTN, NXF1, RPS20, ZWILCH, ATP4A, LANCL1, TXN, EZR, ATP6V1H, RPS7, TANK, DAZAP1, TUBAL3, SNRPD3,
TBK1, ERLIN2, PHB1, RPS18, TNK2, ACTG2, PRPF4, RBM14, ERGIC3, PIP, YBEY, CTSD, SRSF7, PEX5, SSR4, MAPK1, ESYT1, GNAI2, H1-1, PEX7, TENM3, PSMB5, PRKCA, ACADM, NUP88,
RPL23, HACD3, CCT2, IGF2BP3, H4C6, MYL6, LAMB2, CTPS2, APP, SMC2, PSMD13, FLNA, PSMA2, IDH2, RPS13, GRK3, MARS1, LMAN2, DLST, MECP2, TNPO1, PABPC3, DUT, RPS3A, EIF3G,
CRKL, TGM3, KIF5A, KRT77, PRKACB, MRE11, TIMM50, DGAT2L7P, TUBB8, KRT17, PSMB2, SF3B1, EXOC5, CTPS1, RPL27, KRT82, DCD, VPS35, UTRN, EIF3I, RAB1A, GNA12, BMP2K, EIF4G3, ANXA4,
STK4, MTHFD1, LGALS3BP, ARHGAP4, MYBBP1A, PSMD1, YWHAQ, HSP90AB4P, HSPA5, GNAS, RCBTB1, KCTD12, SFPQ, ASAH1, KRT80, KRT10, PSMD4, MOV10, MVP, GABARAPL1, DYNLL1, GANAB, PPIA, DDR1, SNRPE,
U2SURP, WDR77, ACACA, IARS1, GYG1, CSTF3, PKP1, PRKCSH, DLD, PDHA1, CPNE7, PDPK1, CLGN, YTHDC2, DSC1, SRSF1, EIF3E, RACK1, KRT73, KRT2
